Organism: Homo sapiens
Source: Harmonizome dataset DisGeNET Gene-Disease Associations
Set type: disease
Association: gene-disease associations curated from genetic association studies
Measurement: genetic association by data aggregation from genome-wide association and other genetic association studies

Genes (48):
JPH2 FBLN1 VDR ADRB1 MMP2 NPY ACE CAD HSPB7 AGT ADM AVP TTR NPSR1 ACE2 IL1A PPP1R2C TNF GAL SELENBP1 CYP2D6 SHBG SELENOP IL1B TNFRSF1A
ERN1 LGALS3 NOS3 CYP19A1 CMA1 CRP TAB2 CD36 TIMP1 EGF PDE5A SFTPA1 ESR1 FOS CCHCR1 NR3C2 GRK5 REN PTGS2 AR MME GRK2 UCN

Set: Heart Failure, Systolic
Link: https://www.disgenet.org/browser/0/1/0/C1135191
